Organism: Pseudomonas aeruginosa PAO1
Source: Gene Ontology annotations
Aspect: molecular function
Evidence codes: IEA electronic annotation

Genes annotated directly: enables, IEA (5):
- himA (integration host factor subunit alpha)
- himD (integration host factor subunit beta)
- hupB (DNA-binding protein HU)
- PA3940 (DNA binding protein)
- PA5348 (DNA-binding protein)

GO term: structural constituent of chromatin
The action of a molecule that contributes to the structural integrity of chromatin.
Identifier: GO:0030527
Parent terms: is a structural molecule activity
